Compound: MECLOFENAMIC ACID
Species: Homo sapiens
Database: Probes & Drugs

Targets (43):
- PDE4A (phosphodiesterase 4A): biochemical pActivity 4.59
- AKR1B10 (aldo-keto reductase family 1 member B10): biochemical pActivity 5.01
- METTL3 (methyltransferase 3, N6-adenosine-methyltransferase complex catalytic subunit): biochemical pActivity 5.1
- PTGS2 (prostaglandin-endoperoxide synthase 2): biochemical pActivity 7.0; cellular pActivity 7.0
- NFKB1 (nuclear factor kappa B subunit 1): biochemical pActivity 5.0
- AKR1C2 (aldo-keto reductase family 1 member C2): biochemical pActivity 5.06; cellular pActivity 5.06
- KMT2A (lysine methyltransferase 2A): biochemical pActivity 4.62
- FABP1 (fatty acid binding protein 1): biochemical pActivity 6.5
- FABP2 (fatty acid binding protein 2): biochemical pActivity 5.05
- GMNN (geminin DNA replication inhibitor): biochemical pActivity 4.85
- KCNQ2 (potassium voltage-gated channel subfamily Q member 2): other
- FTO (FTO alpha-ketoglutarate dependent dioxygenase): biochemical pActivity 5.07; cellular pActivity 5.1
- AKR1C3 (aldo-keto reductase family 1 member C3): biochemical pActivity 6.27; cellular pActivity 6.28
- MAPT (microtubule associated protein tau): biochemical pActivity 4.4
- BLM (BLM RecQ like helicase): biochemical pActivity 8.4
- PMP22 (peripheral myelin protein 22): biochemical pActivity 4.02
- TSHR (thyroid stimulating hormone receptor): biochemical pActivity 4.9
- ALOX5 (arachidonate 5-lipoxygenase): inhibitor; biochemical pActivity 5.25; cellular pActivity 4.62; drug target
- KCNQ3 (potassium voltage-gated channel subfamily Q member 3): other
- TTR (transthyretin): biochemical pActivity 6.3
- RXRA (retinoid X receptor alpha): cellular pActivity 6.05
- THRB (thyroid hormone receptor beta): biochemical pActivity 6.35
- ADORA3 (adenosine A3 receptor): biochemical pActivity 4.53
- AKR1C1 (aldo-keto reductase family 1 member C1): biochemical pActivity 5.5; cellular pActivity 5.82
- AMPC: biochemical pActivity 4.5
- USP2 (ubiquitin specific peptidase 2): biochemical pActivity 5.05
- TBXA2R (thromboxane A2 receptor): cellular pActivity 4.7
- RORC (RAR related orphan receptor C): biochemical pActivity 4.5
- ABCB11 (ATP binding cassette subfamily B member 11): biochemical pActivity 4.57
- PTGS1 (prostaglandin-endoperoxide synthase 1): biochemical pActivity 7.0; cellular pActivity 7.0
- NR4A2 (nuclear receptor subfamily 4 group A member 2): cellular pActivity 6.05
- CYP3A4 (cytochrome P450 family 3 subfamily A member 4): biochemical pActivity 4.7
- MAPK1 (mitogen-activated protein kinase 1): biochemical pActivity 5.1
- CHRM1 (cholinergic receptor muscarinic 1): cellular pActivity 4.77
- HIF1A (hypoxia inducible factor 1 subunit alpha): biochemical pActivity 5.0
- GAA (alpha glucosidase): biochemical pActivity 4.95
- REP: biochemical pActivity 4.3
- CYP1A2 (cytochrome P450 family 1 subfamily A member 2): biochemical pActivity 4.7
- NR4A1 (nuclear receptor subfamily 4 group A member 1): cellular pActivity 5.33
- CYP2C9 (cytochrome P450 family 2 subfamily C member 9): biochemical pActivity 5.5
- TRPM4 (transient receptor potential cation channel subfamily M member 4): blocker; biochemical pActivity 5.47
- MEN1 (menin 1): biochemical pActivity 4.62
- LMNA (lamin A/C): biochemical pActivity 4.68
